# piRNA biosynthetic process (GO:1990511)

Organism: Danio rerio
Source: FishEnrichr library GO Biological Process GeneRIF
Set type: genes linked to the term through PubMed papers that mention both

Genes (12):
pcdh15a foxo1a dll4 itga8 nr4a3 trim63a nr4a2b usp40 ldb2a fndc5b abcb10 ppp3ca
